Euplotes aediculatus: curated Gene Ontology annotations
Source: UniProt-GOA
Evidence codes: EXP inferred from experiment; IDA direct assay

telomerase RNA binding (molecular function, GO:0070034)
- Q9GSF8 (La-related protein 7 homolog): enables, IDA PMID:11080168; enables, IDA PMID:12665556

telomerase catalytic core complex assembly (biological process, GO:1904868)
- Q9GSF8: involved in, IDA PMID:12665556

macronucleus (cellular component, GO:0031039)
- Q9GSF8: located in, IDA PMID:12665556; located in, IDA PMID:12741831

nucleus (cellular component, GO:0005634)
- Q9GSF8: located in, EXP PMID:12741831; located in, EXP PMID:12665556

telomerase holoenzyme complex (cellular component, GO:0005697)
- Q9GSF8: part of, IDA PMID:11080168; part of, IDA PMID:12665556
